# Neural cell, Uterine cervix, Female Genital Tract

Organism: Mus musculus
Source: CellMarker 2.0
Tissue: Uterine cervix
Condition: Female Genital Tract

Marker genes (2):
- Plp1 (proteolipid protein (myelin) 1): experiment (PMID 33462395)
- S100b (S100 protein, beta polypeptide, neural): experiment (PMID 33462395)

Cell Ontology: CL:0002319
Papers: Opposing Wnt signals regulate cervical squamocolumnar homeostasis and emergence of metaplasia. Nature cell biology 2021 (PMID 33462395)
